PCAL
Caenorhabditis elegans, WormBase anatomy annotations

Sensory neuron of postcloacal sensilla in male

Identifier: WBbt:0004408
Parent terms: is a PCA; part of cloacal ganglion; part of postcloacal sensillum left

Genes expressed here (5):
- cysl-1 (Cysteine synthase 1): WBPaper00040881
- gar-3 (Muscarinic acetylcholine receptor gar-3): WBPaper00029114
- rig-6 (Contactin rig-6): WBPaper00041705
- unc-103 (Cyclic nucleotide-binding domain-containing protein;Potassium voltage-gated channel unc-103): WBPaper00027020
- unc-7 (Innexin;Innexin unc-7): WBPaper00047129
